Relations of Homo sapiens CWC27 in curated interaction databases, through Pathway Commons

CWC27 interacts with ARMC7 (IntAct) [PMID 33509932]; ASAP1 (BioGRID) [PMID 35831314]; ATG16L1 (BioGRID) [PMID 30196744]; BUD13 (IntAct) [PMID 33509932]; C9orf78 (BioGRID) [PMID 35241646]; CAMKV (IntAct/BioGRID) [PMID 32707033]; CBX3 (BioGRID) [PMID 34079125]; CDC5L (IntAct) [PMID 33509932]; CLK1 (BioGRID) [PMID 26167880]; CRIPT (IntAct) [PMID 33509932]; CRNKL1 (IntAct) [PMID 33509932]; CWC15 (IntAct) [PMID 33509932]; CWC22 (IntAct) [PMID 33509932]; DDX23 (BioGRID) [PMID 34079125]; DHX16 (IntAct) [PMID 33509932]; DHX38 (BioGRID) [PMID 22939629]; DHX8 (BioGRID) [PMID 34079125]; E2F1 (BIND/IntAct) [PMID 12629508, 20195357]; EDA (IntAct/BioGRID) [PMID 26186194, 28514442, 33961781]; EFTUD2 (IntAct) [PMID 33509932]; EIF4A3 (BioGRID) [PMID 29395067]; EPB41L1 (BioGRID) [PMID 33961781]; EPB41L3 (IntAct/BioGRID) [PMID 24366813]; EPB41L5 (IntAct/BioGRID) [PMID 28514442, 33961781]; ESR1 (IntAct/BioGRID) [PMID 31527615].
CWC27 interacts with ESR2 (IntAct) [PMID 21182203]; FANCI (BioGRID) [PMID 35831314]; FRA10AC1 (IntAct/BioGRID) [PMID 22365833]; GPKOW (IntAct) [PMID 33509932]; H2BC10 (BioGRID) [PMID 34079125]; H2BC4 (BioGRID) [PMID 34079125]; H2BC6 (BioGRID) [PMID 34079125]; H2BC7 (BioGRID) [PMID 34079125]; H2BC8 (BioGRID) [PMID 34079125]; H3-3A (BioGRID) [PMID 36089195]; H3-3B (BioGRID) [PMID 36089195]; H3C1 (BioGRID) [PMID 36089195]; H3C10 (BioGRID) [PMID 36089195]; H3C11 (BioGRID) [PMID 36089195]; H3C12 (BioGRID) [PMID 36089195]; H3C2 (BioGRID) [PMID 36089195]; H3C3 (BioGRID) [PMID 36089195]; H3C4 (BioGRID) [PMID 36089195]; H3C6 (BioGRID) [PMID 36089195]; H3C7 (BioGRID) [PMID 36089195]; H3C8 (BioGRID) [PMID 36089195]; HDGFL3 (BioGRID) [PMID 35831314]; HEXIM1 (BioGRID) [PMID 29845934]; HMGA1 (IntAct/BioGRID) [PMID 18850631]; HNF1A (BIND) [PMID 14988562].
CWC27 interacts with HNF4A (BIND) [PMID 14988562]; HOXC10 (BioGRID) [PMID 22939629]; IGSF6 (IntAct/BioGRID) [PMID 28514442, 33961781]; LARP7 (BioGRID) [PMID 29845934]; LMNA (IntAct/BioGRID) [PMID 29568061, 34079125]; LMNB1 (BioGRID) [PMID 34079125]; LSM2 (BioGRID) [PMID 26344197]; LSM6 (BioGRID) [PMID 26344197]; MAD2L1BP (BioGRID) [PMID 35831314]; MAX (BIND) [PMID 12808131]; MORF4L1 (IntAct/BioGRID) [PMID 32296183]; MTREX (BioGRID) [PMID 22939629]; MYC (BIND/BioGRID) [PMID 12808131, 36424410]; NUPR1 (BioGRID) [PMID 32780723]; OGT (BioGRID) [PMID 32994395]; PARP1 (BioGRID) [PMID 34079125]; PDCD5 (BioGRID) [PMID 35831314]; PHF5A (IntAct) [PMID 33509932]; PLCD3 (BioGRID) [PMID 33961781]; PLRG1 (IntAct) [PMID 33509932]; POLR1G (BioGRID) [PMID 34079125]; PPIL2 (IntAct) [PMID 33509932]; PRKDC (BioGRID) [PMID 22939629]; PRPF8 (IntAct) [PMID 33509932]; RB1 (BIND) [PMID 12629508].
CWC27 interacts with RBM48 (IntAct) [PMID 33509932]; RBMX2 (IntAct) [PMID 33509932]; RNF113A (IntAct) [PMID 33509932]; SCNM1 (IntAct) [PMID 33509932]; SCYL1 (BioGRID) [PMID 22939629]; SF3B1 (IntAct) [PMID 33509932]; SF3B2 (IntAct) [PMID 33509932]; SF3B3 (IntAct) [PMID 33509932]; SF3B4 (IntAct) [PMID 33509932]; SF3B5 (IntAct) [PMID 33509932]; SF3B6 (IntAct) [PMID 33509932]; SIPA1L1 (BioGRID) [PMID 22939629]; SNIP1 (IntAct) [PMID 33509932]; SNRNP200 (IntAct) [PMID 33509932]; SNRNP40 (IntAct) [PMID 33509932]; SNRPB (IntAct) [PMID 33509932]; SNRPD1 (IntAct) [PMID 33509932]; SNRPD2 (IntAct) [PMID 33509932]; SNRPD3 (IntAct) [PMID 33509932]; SNRPE (IntAct) [PMID 33509932]; SNRPF (IntAct) [PMID 33509932]; SNRPG (IntAct) [PMID 33509932]; SNW1 (IntAct/BioGRID) [PMID 22939629, 33509932]; SRRM1 (IntAct) [PMID 33509932]; SRRM2 (IntAct) [PMID 33509932].
CWC27 interacts with STAU1 (BioGRID) [PMID 36232890]; SYT2 (BioGRID) [PMID 33961781]; TAF1 (BIND) [PMID 12808131]; TERF2IP (BioGRID) [PMID 34079125]; TIPARP (BioGRID) [PMID 35439318]; TNIP2 (BioGRID) [PMID 27609421]; TRIM67 (BioGRID) [PMID 36215168]; VTI1B (IntAct/BioGRID) [PMID 26186194, 28514442, 33961781]; WDR76 (BioGRID) [PMID 31353912]; XRCC4 (BioGRID) [PMID 22939629]; YAP1 (BioGRID) [PMID 30472188]; YWHAZ (IntAct/BioGRID) [PMID 26496610]; ZNF330 (BioGRID) [PMID 34079125]; ZRANB1 (BioGRID) [PMID 35944360].
CWC27 is in a complex with ALYREF (CORUM) [PMID 11991638]; AQR (CORUM) [PMID 11991638]; CACTIN (CORUM) [PMID 11991638]; CDC40 (CORUM) [PMID 11991638]; CDC5L (CORUM) [PMID 11991638]; CRNKL1 (CORUM) [PMID 11991638]; CWC15 (CORUM) [PMID 11991638]; CWC22 (CORUM) [PMID 11991638]; DDX23 (CORUM) [PMID 11991638]; DDX41 (CORUM) [PMID 11991638]; DDX5 (CORUM) [PMID 11991638]; DHX35 (CORUM) [PMID 11991638]; DHX38 (CORUM) [PMID 11991638]; DHX8 (CORUM) [PMID 11991638]; EFTUD2 (CORUM) [PMID 11991638]; EIF4A3 (CORUM) [PMID 11991638]; ESS2 (CORUM) [PMID 11991638]; FRG1 (CORUM) [PMID 11991638]; GPATCH1 (CORUM) [PMID 11991638]; HNRNPA1 (CORUM) [PMID 11991638]; HNRNPA2B1 (CORUM) [PMID 11991638]; HNRNPA3 (CORUM) [PMID 11991638]; HNRNPC (CORUM) [PMID 11991638]; HNRNPF (CORUM) [PMID 11991638]; HNRNPH1 (CORUM) [PMID 11991638].
CWC27 is in a complex with HNRNPK (CORUM) [PMID 11991638]; HNRNPM (CORUM) [PMID 11991638]; HNRNPR (CORUM) [PMID 11991638]; HNRNPU (CORUM) [PMID 11991638]; ISY1 (CORUM) [PMID 11991638]; LSM2 (CORUM) [PMID 11991638]; LSM3 (CORUM) [PMID 11991638]; MAGOH (CORUM) [PMID 11991638]; MTREX (CORUM) [PMID 11991638]; PABPC1 (CORUM) [PMID 11991638]; PLRG1 (CORUM) [PMID 11991638]; PNN (CORUM) [PMID 11991638]; PPIE (CORUM) [PMID 11991638]; PPIL1 (CORUM) [PMID 11991638]; PPIL3 (CORUM) [PMID 11991638]; PPWD1 (CORUM) [PMID 11991638]; PRP4K (CORUM) [PMID 11991638]; PRPF19 (CORUM) [PMID 11991638]; PRPF6 (CORUM) [PMID 11991638]; PRPF8 (CORUM) [PMID 11991638]; RALY (CORUM) [PMID 11991638]; RBM22 (CORUM) [PMID 11991638]; RBM8A (CORUM) [PMID 11991638]; RBMX (CORUM) [PMID 11991638]; SART1 (CORUM) [PMID 11991638].
CWC27 is in a complex with SF3A1 (CORUM) [PMID 11991638]; SF3A2 (CORUM) [PMID 11991638]; SF3A3 (CORUM) [PMID 11991638]; SF3B1 (CORUM) [PMID 11991638]; SF3B2 (CORUM) [PMID 11991638]; SF3B3 (CORUM) [PMID 11991638]; SLU7 (CORUM) [PMID 11991638]; SNRNP200 (CORUM) [PMID 11991638]; SNRNP40 (CORUM) [PMID 11991638]; SNRPA1 (CORUM) [PMID 11991638]; SNRPB (CORUM) [PMID 11991638]; SNRPB2 (CORUM) [PMID 11991638]; SNRPD1 (CORUM) [PMID 11991638]; SNRPD2 (CORUM) [PMID 11991638]; SNRPD3 (CORUM) [PMID 11991638]; SNRPE (CORUM) [PMID 11991638]; SNRPF (CORUM) [PMID 11991638]; SNRPG (CORUM) [PMID 11991638]; SNW1 (CORUM) [PMID 11991638]; SRRM1 (CORUM) [PMID 11991638]; SRRM2 (CORUM) [PMID 11991638]; SRSF1 (CORUM) [PMID 11991638]; SYF2 (CORUM) [PMID 11991638]; SYNCRIP (CORUM) [PMID 11991638]; TFIP11 (CORUM) [PMID 11991638].
CWC27 is in a complex with U2AF1 (CORUM) [PMID 11991638]; WDR83 (CORUM) [PMID 11991638]; XAB2 (CORUM) [PMID 11991638]; ZCCHC8 (CORUM) [PMID 11991638].